Organism: Homo sapiens
Source: ChEA3, Enrichr query co-occurrence library
Content: the 300 genes that most often appear with the factor in gene lists submitted for enrichment analysis

Co-occurring genes (299):
NCOA3, PDPK1, CHD6, EGR1, GNPDA1, LCOR, CTDSP2, LRIG1, TRAF3, PXDN, SRCAP, KLF12, ATRX, PIK3R1, TNRC6B, AHNAK, HOOK2, KMT2A, CBX5, HOOK3, ARID1B, HHAT, MELTF, PHIP, CBFA2T2,
PIGU, SMG1, HOOK1, ARID1A, POGZ, ACVR2B, DPYSL2, FEM1C, ASH1L, BHLHE40, NFAT5, PBRM1, ZKSCAN1, ZFHX3, LPP, BMPR2, PRRC2B, WNK1, KAT6B, EP300, AFF4, CHD7, NFIB, KIF1B, IGF1R,
HIVEP2, CDKN1A, COLEC11, ELK4, MDM4, RPRD2, ZNF292, ARID5B, BPTF, DDR2, KMT2C, AAK1, CHD9, TAOK1, PRNP, ZKSCAN8, GATAD2B, TRIO, CELSR1, MED13L, MLXIP, ABI2, HNRNPU, DNMT3A, NR2C2,
ATM, RAD54L2, MGAM, HECA, HIPK2, DHX8, HELZ, IL6ST, TP53INP1, UBN2, RORA, MSI2, SOX4, TSC22D1, KLHL24, ITM2C, MACF1, ABL2, TET2, SPEN, ARID2, ZNF608, USF3, PKN1, FASN,
PPARA, SMIM29, IGF2R, CREBBP, TNIK, TXNIP, MRTFB, MAVS, FLNB, ADNP, CPEB4, WSB1, RESF1, FOSL2, LRP6, NF1, SLC38A2, TCF7L2, SLC22A5, PTP4A3, NKTR, ASXL2, SATB1, POLR1G, MYO5A,
DUSP12, BAZ2A, JUN, DDX17, PRDM2, PTPRF, KMT2E, CBL, TFDP2, CREBRF, FANCA, SETX, ROCK2, KIDINS220, ZNF609, SCAI, PHC3, ZMAT3, ZBTB38, FADS1, NEDD4L, ZBTB40, H6PD, PSD3, VPS13C,
PRKCSH, RFX7, NIPBL, RICTOR, FOXK1, SNRK, SOS1, BCL9, CDK6, CHD4, DLEC1, MKNK2, RHOB, BACH2, ARHGAP35, KAT6A, BRWD1, INSL6, MKI67, NFIX, RREB1, ARRDC3, ZNF827, ARHGEF12, JARID2,
POU2F1, QSER1, AGO1, SETD5, JMJD1C, C1D, ZNF518A, BLTP1, ZBTB10, PNISR, INSR, TNKS, DDIT4, MED13, TNRC6C, TOP2B, MAP1B, USP34, ZNF148, TBL1XR1, TNS1, RERE, RSF1, SHPRH, NUFIP2,
KLF6, PTCH1, LRRC58, MGAT4A, THBS1, NBEA, SESN3, LATS1, UBXN7, CDC42BPA, FZD9, SGK1, FOS, ZNF91, PRRC2C, KLF7, ATP2B4, EPRS1, PHF20, XRN1, SMARCA2, SH3PXD2A, PTPRS, CLASP1, MCM2,
ZNF462, TTC28, TP53BP1, FN1, PGAP1, MBNL1, ACTB, IRS2, ZBTB4, ZSWIM6, CEP97, RAPH1, PBX1, ALMS1, PCDHB16, NFIC, MON2, FOXN3, MYCBP2, NR3C1, MEF2D, BTG2, CFLAR, SERPINB8, SP3,
CHD2, ZFP14, CCND1, FOXO3, UTRN, MPRIP, RBFOX2, ALCAM, PHF3, NCKAP1, TSC1, TEAD1, ZMIZ1, MIB1, EPB41, QKI, NAV1, TRPM7, INSIG1, PHLDA1, GPATCH8, LNPEP, NREP, ZNF507, TUT4,
ZYG11B, HIP1, SNTB2, BCL9L, TANC2, JMY, MAP3K1, MTCL2, HECTD4, SPTBN1, MRTFA, PDE7A, TRIM2, AGO4, CLOCK, MAT2A, ABHD2, HSPA8, AURKB, MDM2, ZBTB44, ZC3H11A, RBBP4, LMTK2

Transcription factor: ZNF445 (zinc finger protein 445)
